Transcription factor: DNTTIP1 (deoxynucleotidyltransferase terminal interacting protein 1)
Species: Homo sapiens
Database: ChEA3 tissue library, liver
Content: genes co-expressed with the factor in samples of this tissue

Co-expressed genes (300):
LCMT1, RAE1, SNX17, RNPS1, ACTG1, LRRC75A, RFXANK, MRPS15, NELFE, ATRAID, PSMG3, EXOSC7, MRPL10, NDN, PSMD8, TMEM187, EIF1, NAA10, SAP30BP, AP2M1, WT1, CCT2, DCTN2, NPC2, GPR143,
SF3B6, TRAPPC3, CARS2, NACA, STOML2, DRG1, RTRAF, HS3ST2, PTGIS, TUFM, ARPC1A, ATP6V1H, AAR2, LSM10, EMC8, ADAMTS9, COMMD5, ATP6V0D1, NME6, TIMMDC1, WNT4, CNN2, TRAPPC2L, WARS1, UBE2I,
CHCHD2, THAP11, ATG7, ADISSP, VAMP3, RAB7B, H3P6, HEG1, ATIC, RSPO1, TAFA3, BUD31, USP39, PDRG1, COPS6, RUVBL1, KARS1, MANBAL, RFC2, PSMC4, MRPL17, DCTPP1, ATP6V0B, CLTA, SRPX,
CDCA7L, IFRD2, STUB1, PFDN1, DEAF1, EIF3I, PCGF1, SNRPC, PDZD11, NDUFC2, PSMB5, COPE, PRMT1, TBCB, CDK4, PNO1, GEMIN8, POLR1C, TOMM22, IGSF10, UBE2E3, PLAAT5, ARF5, RPL26, SAE1,
CADM3, CMTM3, SSU72, GLI3, EIF3F, DIABLO, VGLL4, EXOSC1, SNU13, RALY, CSNK2B, LAMTOR4, TP53RK, PAPLN, TNFRSF1A, SARS1, PSMA1, PTPMT1, NAP1L4, MAD2L2, RUVBL2, DUSP12, SCNM1, RPL36AP40, PRKD1,
C19orf53, SAAL1, NOP16, SNRPD2, DOK5, PDPN, TIMM22, DCLK1, BRINP2, PCIF1, CPXM1, SULF2, RBM42, TAF11, SAC3D1, RRAGA, LYRM4, UBE2J2, PPP4C, MCRS1, DCTN3, MRPL47, TBC1D7, YDJC, BNC1,
RAC1, CHCHD6, AHSA1, TWF2, ERH, POMGNT2, PSMD9, ELP5, MRPS7, RPL21P133, GEMIN7, AKIP1, MRPL52, RTF2, ZFPM2, SSR4, SFT2D1, VAPA, TMIGD3, RBM45, TAF9, C14orf119, TRMT112, PSMA6, PUM3,
NCBP2AS2, APEX1, SNRPB, TATDN2P3, DTYMK, ECD, PEDS1, ITPA, DYRK4, GSS, C1QBP, ATP5MF, POP5, AIP, MRPL45, NEDD8, LSM2, CRTAP, TMSB10, SMARCB1, RRP36, SAMM50, OTUB1, IDH3G, UAP1L1,
EIF4A3, EIF3L, METTL23, OAZ1, EIF2B1, NDRG3, TTLL1, TTC1, ABT1, NPM3, PUSL1, IDH3B, HSBP1, VPS25, GPNMB, CTD-2015H6.2, ELP6, VDAC1, TOMM6, MYL6B, GXYLT2, AIMP2, TLCD3A, ATP6V1D, CHCHD3,
LRRC47, PRDX5, DYM, NT5C, UTP18, MFF, TMEM203, PLK2, PEF1, NSUN5, FIBP, BTF3, MUL1, MRPL43, NME1, STN1, COPRS, IFNGR2, COX5BP6, MARCKSL1, SMTNL2, KCTD8, TARBP2, EIF2B4, PPP1R7,
ARF1, BRK1, BABAM1, PPP1CA, UBL7, CTSB, SNRPD1, TIMM13, YTHDF2, PAFAH1B3, CINP, ALKBH3, BOLA3, NRBP1, ABHD12, ARHGDIA, ITGB1BP1, ACOT7, MRPS26, CCDC124, CCDC137, NHP2, SLC41A3, DOCK11, CDK5RAP1,
TMEM147, ADPRS, HDDC2, RNF34, ANKRD54, THAP4, POP4, TBC1D1, GRWD1, TMEM11, UQCC2, CHMP1A, NXT1, FAM32A, ELAVL1, FRMD8, MED10, DGUOK, NOL7, PGLS, POLR2H, DMAC2, NOP10, PDCD2L, IFI16
